dUTP biosynthetic process
Mus musculus, Gene Ontology annotations

The chemical reactions and pathways resulting in the formation of dUTP, deoxyuridine (5'-)triphosphate.

Identifier: GO:0006229
Synonyms: dUTP anabolism; dUTP biosynthesis; dUTP formation; dUTP synthesis
Parent terms: is a deoxyribonucleoside triphosphate biosynthetic process; is a pyrimidine deoxyribonucleoside triphosphate biosynthetic process; is a pyrimidine deoxyribonucleotide biosynthetic process; is a dUTP metabolic process
Aspect: biological process
Evidence codes: IEA electronic annotation; ISO sequence orthology; ISS sequence or structural similarity

Genes annotated directly (1):
- Cdadc1 (cytidine and dCMP deaminase domain containing 1): involved in, ISS; IEA; ISO
